# histone exchange

Organism: Homo sapiens
Source: Harmonizome dataset GO Biological Process Annotations
Set type: biological process
Association: gene-biological process associations from curated gene annotations
Measurement: association by literature curation

The replacement, within chromatin, of resident histones or histone subunits with alternative, sometimes variant, histones or subunits. (Gene Ontology, GO_0043486)

Genes (36):
- ANP32E (acidic nuclear phosphoprotein 32 family member E)
- CENPA (centromere protein A)
- CENPC (centromere protein C)
- CENPH (centromere protein H)
- CENPI (centromere protein I)
- CENPK (centromere protein K)
- CENPL (centromere protein L)
- CENPM (centromere protein M)
- CENPN (centromere protein N)
- CENPO (centromere protein O)
- CENPP (centromere protein P)
- CENPQ (centromere protein Q)
- CENPT (centromere protein T)
- CENPU (centromere protein U)
- CENPW (centromere protein W)
- CHD5 (chromodomain helicase DNA binding protein 5)
- H2BC1 (H2B clustered histone 1)
- HJURP (Holliday junction recognition protein)
- ITGB3BP (integrin subunit beta 3 binding protein)
- KNL1 (kinetochore scaffold 1)
- MIS18A (MIS18 kinetochore protein A)
- MIS18BP1 (MIS18 binding protein 1)
- NASP (nuclear autoantigenic sperm protein)
- NPM1 (nucleophosmin 1)
- OIP5 (Opa interacting protein 5)
- PSME4 (proteasome activator subunit 4)
- RBBP4 (RB binding protein 4, chromatin remodeling factor)
- RBBP7 (RB binding protein 7, chromatin remodeling factor)
- RNF8 (ring finger protein 8)
- RSF1 (remodeling and spacing factor 1)
- RUVBL1 (RuvB like AAA ATPase 1)
- SMARCA5 (SNF2 related chromatin remodeling ATPase 5)
- STRA13
- SYCP3 (synaptonemal complex protein 3)
- TNP1 (transition protein 1)
- ZNHIT1 (zinc finger HIT-type containing 1)

Link: http://amigo.geneontology.org/amigo/term/GO:0043486
